Microcephaly
Homo sapiens, Enrichr library DisGeNET

Set type: genes associated with a disease
Resource: https://www.disgenet.org

Genes (234):
AARS1, AARS2, AFG2A, AFG3L2, AKT3, ANKLE2, AP4B1, AP4E1, AP4M1, AP4S1, ARCN1, ARFGEF2, ASNS, ASPM, ASXL3, ATM, ATP1A3, ATR, ATRX, AUTS2, BPTF, BRCA1, BUB1B, CASK, CAT,
CDC6, CDK13, CDK16, CDK19, CDK5, CDK5RAP2, CDK6, CDKL5, CDT1, CENPE, CENPF, CEP135, CEP152, CEP63, CHEK1, CHMP1A, CLP1, CNTN2, COG6, COG7, COPB2, COX7B, CPAP, CSF2, CTCF,
CTNNB1, CTSD, DCLRE1C, DDX11, DHCR7, DIAPH1, DNA2, DNM1L, DONSON, DYM, DYNC1H1, DYRK1A, EDNRB, EFEMP2, EFTUD2, EIF2S3, EOMES, EPG5, ERCC6, EXOSC3, FDXR, FEZF2, FLNA, FOXG1, FOXP2,
FZD4, GOLGA2, GOLPH3, GPKOW, H4C3, HTC2, IER3IP1, IGF1, IGF1R, IGFALS, KARS1, KAT6A, KATNB1, KCTD13, KIF11, KIF14, KIF20B, KIF2A, KIF5C, KIFBP, KLHL7, KNL1, LAGE3, LAMC2, LARP7,
LIG4, LINS1, MAPK8, MBD5, MCPH1, MECP2, MED17, MED25, MFSD2A, MIR17HG, MLNR, MRE11, MRTFB, MSI1, MSMO1, MYCN, MYO16, NACC1, NBN, NCAPD2, NCAPD3, NCAPH, NDE1, NDP, NES,
NHEJ1, NIN, NLRP2, NR2E1, NSUN2, NUFIP1, NUP107, NUP188, ORC1, ORC4, ORC6, OSGEP, PAFAH1B1, PAX6, PCDH8, PCNT, PEX6, PHC1, PHGDH, PIAS4, PIK3R1, PLEKHG2, PLK1, PLK4, PNKP,
POGZ, POLE, POMT1, POMT2, PPP1R15B, PQBP1, PRMT7, PRUNE1, PTCH1, PTPN23, PUF60, PYCR2, QARS, RAB18, RAB3GAP1, RAB3GAP2, RAC1, RARS2, RASA1, RBBP8, RBM8A, RGS6, RPL10, RTTN, RUSC2,
SASS6, SELENOI, SIN3A, SLC1A4, SLC25A19, SLC2A1, SLC9A6, SMC3, SMN1, SMN2, SNX3, SOX11, SRF, STAG1, STAMBP, STIL, TAF13, TAF2, TARS2, TBC1D20, TBCD, TCF4, TP53RK, TPRKB, TRAIP,
TRAPPC12, TRAPPC2, TRAPPC6B, TRAPPC9, TRIP13, TRIT1, TRMT10A, TSEN2, TSEN34, TSEN54, TUBA1A, TUBB, TUBB2B, TUBB4A, TUBG1, TUBGCP4, TUBGCP6, UBE3A, UBE3B, UNC80, UPF3B, USP18, VARS2, VPS13B, VRK1,
WDR62, WDR73, WDR81, WWOX, ZBTB18, ZC4H2, ZEB2, ZNF335, ZNF513
